Organism: Homo sapiens
Source: Harmonizome dataset COSMIC Cell Line Gene CNV Profiles
Set type: cell line
Association: gene-cell line associations by copy number variation of gene across cell lines
Measurement: copy number variation by microarray

High copy number (1):
LINC00226

Low copy number (3):
- LOC643486
- RPA4 (replication protein A4)
- DIAPH2 (diaphanous related formin 2)

Gene list: WIL2-NS
Spleen; B lymphocyte; hereditary spherocytosis cell line, established from a caucasion 5 year old male. The line was derived from the WIL-2 B cell line. (BRENDA Tissue and Enzyme Source Ontology, BTO_0001524)
